Organism: Homo sapiens
Source: MSigDB 2026.2.Hs, KEGG legacy pathways

Members (69):
ACAA1, ACADL, ACADM, ACOX1, ACOX2, ACOX3, ACSL1, ACSL3, ACSL4, ACSL5, ACSL6, ADIPOQ, ANGPTL4, APOA1, APOA2, APOA5, APOC3, AQP7, CD36, CPT1A, CPT1B, CPT1C, CPT2, CYP27A1, CYP4A11,
CYP4A22, CYP7A1, CYP8B1, DBI, EHHADH, FABP1, FABP2, FABP3, FABP4, FABP5, FABP6, FABP7, FADS2, GK, GK2, HMGCS2, ILK, LPL, ME1, MMP1, NR1H3, OLR1, PCK1, PCK2, PDPK1,
PLIN1, PLTP, PPARA, PPARD, PPARG, RXRA, RXRB, RXRG, SCD, SCD5, SCP2, SLC27A1, SLC27A2, SLC27A4, SLC27A5, SLC27A6, SORBS1, UBC, UCP1

Gene list: KEGG_PPAR_SIGNALING_PATHWAY
PPAR signaling pathway. Peroxisome proliferator-activated receptors (PPARs) are nuclear hormone receptors that are activated by fatty acids and their derivatives. PPAR has three subtypes (PPARalpha, beta/delta, and gamma) showing different expression patterns in vertebrates. Each of them is encoded in a separate gene and binds fatty acids and eicosanoids. PPARalpha plays a role in the clearance of circulating or cellular lipids via the regulation of gene expression involved in lipid metabolism in liver and skeletal muscle. PPARbeta/delta is involved in lipid oxidation and cell proliferation. PPARgamma promotes adipocyte differentiation to enhance blood glucose uptake.
Exact source: hsa03320
